Compound: penbutolol
Species: Homo sapiens
Database: Probes & Drugs

Targets (15):
- DRD3 (dopamine receptor D3): biochemical pActivity 5.11
- SLC6A2 (solute carrier family 6 member 2): biochemical pActivity 4.87
- KCNH2 (potassium voltage-gated channel subfamily H member 2): biochemical pActivity 4.96
- HTR1B (5-hydroxytryptamine receptor 1B): antagonist
- TBXA2R (thromboxane A2 receptor): cellular pActivity 4.79
- HTR1A (5-hydroxytryptamine receptor 1A): antagonist; biochemical pActivity 8.44
- SLC6A4 (solute carrier family 6 member 4): biochemical pActivity 5.26
- ADRB2 (adrenoceptor beta 2): partial agonist, antagonist
- DRD1 (dopamine receptor D1): biochemical pActivity 4.56
- ADRA2A (adrenoceptor alpha 2A): biochemical pActivity 6.01
- PTGS1 (prostaglandin-endoperoxide synthase 1): biochemical pActivity 4.63
- OPRM1 (opioid receptor mu 1): biochemical pActivity 4.92
- ADRB1 (adrenoceptor beta 1): partial agonist, antagonist; drug target
- ADRA1A (adrenoceptor alpha 1A): cellular pActivity 5.59
- CHRM1 (cholinergic receptor muscarinic 1): cellular pActivity 4.87
